ANGPTL2
Homo sapiens, Harmonizome dataset Pathway Commons Protein-Protein Interactions

angiopoietin-like 2. Angiopoietins are members of the vascular endothelial growth factor family and the only known growth factors largely specific for vascular endothelium. Angiopoietin-1, angiopoietin-2, and angiopoietin-4 participate in the formation of blood vessels. ANGPTL2 protein is a secreted glycoprotein with homology to the angiopoietins and may exert a function on endothelial cells through autocrine or paracrine action. [provided by RefSeq, Jul 2008] (NCBI Entrez Gene Database, 23452)

Link: http://www.ncbi.nlm.nih.gov/gene/23452
Set type: interacting protein
Association: protein-protein associations from low-throughput or high-throughput protein-protein interaction data
Measurement: association by data aggregation

Genes (1):
- LILRB2 (leukocyte immunoglobulin like receptor B2)
